ADH1B
Homo sapiens, miEAA, miRTarBase mature

microRNAs (24):
- hsa-miR-5580-3p
- hsa-let-7a-3p
- hsa-miR-567
- hsa-let-7b-3p
- hsa-miR-511-3p
- hsa-miR-223-5p
- hsa-miR-1277-5p
- hsa-miR-381-3p
- hsa-miR-4705
- hsa-miR-34b-3p
- hsa-miR-297
- hsa-miR-98-3p
- hsa-miR-3149
- hsa-miR-3924
- hsa-let-7f-1-3p
- hsa-miR-5011-5p
- hsa-miR-190a-3p
- hsa-miR-4280
- hsa-miR-3189-5p
- hsa-miR-300
- hsa-miR-4666a-3p
- hsa-miR-4758-3p
- hsa-miR-568
- hsa-miR-5699-5p
